Set: MP_INCREASED_ERYTHROCYTE_PROTOPORPHYRIN_LEVEL
Species: Mus musculus
Database: MSigDB 2026.2.Mm, Mammalian Phenotype Ontology
Description: an accumulation of the intermediates of heme biosynthesis in red blood cells
Exact source: MP:0011188

Members (10):
- Slc11a2 (solute carrier family 11 (proton-coupled divalent metal ion transporters), member 2)
- Fech (ferrochelatase)
- Ank1 (ankyrin 1, erythroid)
- Heph (hephaestin)
- Sptb (spectrin beta, erythrocytic)
- Kitl (kit ligand)
- Hmbs (hydroxymethylbilane synthase)
- Exoc6 (exocyst complex component 6)
- Spta1 (spectrin alpha, erythrocytic 1)
- Kit (Kit proto-oncogene receptor tyrosine kinase)
